Organism: Mus musculus
Source: Alliance of Genome Resources curated wild-type expression
Aspect: anatomical structure
Further genes annotated only to more specific terms: 1999

Genes expressed here (17):
- Aff1 (AF4/FMR2 family, member 1): (TS21, RNA in situ) PMID:9365243; (TS19, RNA in situ) PMID:9365243; 2 more
- Atoh1 (atonal bHLH transcription factor 1): (TS28, RNA in situ) PMID:7721778
- Barhl2 (BarH like homeobox 2): (TS13, RNA in situ) PMID:21362171
- Cdh1 (cadherin 1): (TS12, immunohistochemistry) PMID:37191061; (TS13, immunohistochemistry) PMID:37191061
- Cpm (carboxypeptidase M): (TS13, RNA in situ) PMID:21362171
- Extl3 (exostosin-like glycosyltransferase 3): (TS20, RNA in situ) PMID:14618397; (TS19, RNA in situ) PMID:14618397
- Fgf9 (fibroblast growth factor 9): (TS22, RNA in situ) PMID:10474167
- Fgfr3 (fibroblast growth factor receptor 3): (TS22, RNA in situ) PMID:9032024
- Foxp4 (forkhead box P4): (TS13, RNA in situ) PMID:21362171
- Htra1 (HtrA serine peptidase 1): (TS12, immunohistochemistry) PMID:15557215
- Idh3a (isocitrate dehydrogenase 3 (NAD+) alpha): (TS22, RNA in situ) PMID:17626619
- Kiss1r (KISS1 receptor): (TS13, RNA in situ) PMID:21362171
- Palld (palladin, cytoskeletal associated protein): (TS13, RNA in situ) PMID:21362171
- Parm1 (prostate androgen-regulated mucin-like protein 1): (TS13, RNA in situ) PMID:21362171
- Pepf (pepsinogen F): (TS13, RNA in situ) PMID:21362171
- Pkd2 (polycystin 2, transient receptor potential cation channel): (TS25, immunohistochemistry) PMID:10409293
- Zmiz1 (zinc finger, MIZ-type containing 1): (TS13, RNA in situ) PMID:21362171

Structure: alimentary system epithelium
Identifier: EMAPA:32683
Parent terms: is a epithelium; part of alimentary system
Child terms with annotated genes: oral region epithelium (1095); anal canal epithelium (7); gut epithelium (1346)
